Organism: Canis lupus familiaris
Source: Gene Ontology annotations
Aspect: molecular function
Evidence codes: IBA biological aspect of ancestor; IEA electronic annotation

Genes annotated directly (1):
- TDH: enables, IEA; IBA

GO term: L-threonine 3-dehydrogenase activity
Catalysis of the reaction: L-threonine + NAD+ = (2S)-2-amino-3-oxobutanoate + NADH + H+.
Identifier: GO:0008743
Parent terms: is a oxidoreductase activity, acting on the CH-OH group of donors, NAD or NADP as acceptor
